Phenotype: mesothoracic tarsal segment 1
Species: Drosophila melanogaster
Database: FlyBase phenotype annotations (phenotypic class, or the anatomical structure affected)

Genes whose perturbation gives this phenotype (2):
- Ras85D (Ras oncogene at 85D): Ras85D<hs.M11.2> (ectopic) PMID:12204262; Ras85D<e1B> PMID:12204262
- S (Star): S<05671> PMID:12204262
